Organism: Homo sapiens
Source: Gene Ontology annotations
Aspect: biological process
Evidence codes: IDA direct assay

Genes annotated directly (5):
- ATG4A (autophagy related 4A cysteine peptidase): involved in, IDA PMID:29458288; IDA PMID:32732290
- ATG4B (autophagy related 4B cysteine peptidase): involved in, IDA PMID:26378241; IDA PMID:28821708; IDA PMID:29458288; IDA PMID:33909989
- ATG4C (autophagy related 4C cysteine peptidase): involved in, IDA PMID:29458288
- ATG4D (autophagy related 4D cysteine peptidase): involved in, IDA PMID:29458288
- SIRT6 (sirtuin 6): involved in, IDA PMID:23552949

GO term: protein delipidation
The breakage of covalent bonds to detach lipid groups from a protein.
Identifier: GO:0051697
Parent terms: is a protein modification process
